# chloride transport (GO:0006821)

Organism: Mus musculus
Source: miEAA, GO Annotations indirect mature

microRNAs (106):
mmu-miR-10a-5p, mmu-miR-10b-5p, mmu-miR-1187, mmu-miR-1195, mmu-miR-1198-5p, mmu-miR-1199-5p, mmu-miR-122-5p, mmu-miR-1264-3p, mmu-miR-129-5p, mmu-miR-1306-5p, mmu-miR-136-5p, mmu-miR-139-5p, mmu-miR-148a-3p, mmu-miR-148b-3p, mmu-miR-149-5p, mmu-miR-151-3p, mmu-miR-152-3p, mmu-miR-153-3p, mmu-miR-15a-5p, mmu-miR-17-5p, mmu-miR-181a-5p, mmu-miR-182-5p, mmu-miR-190a-5p, mmu-miR-1927, mmu-miR-1933-3p,
mmu-miR-194-5p, mmu-miR-1947-5p, mmu-miR-1960, mmu-miR-199a-3p, mmu-miR-199a-5p, mmu-miR-19b-3p, mmu-miR-1a-3p, mmu-miR-206-3p, mmu-miR-24-3p, mmu-miR-27a-3p, mmu-miR-27b-3p, mmu-miR-297a-5p, mmu-miR-297b-5p, mmu-miR-297c-5p, mmu-miR-298-5p, mmu-miR-301b-3p, mmu-miR-3065-5p, mmu-miR-3074-2-3p, mmu-miR-3079-3p, mmu-miR-3089-5p, mmu-miR-3097-5p, mmu-miR-3105-5p, mmu-miR-3106-5p, mmu-miR-324-3p, mmu-miR-329-3p,
mmu-miR-339-5p, mmu-miR-340-5p, mmu-miR-3473d, mmu-miR-3475-3p, mmu-miR-34b-5p, mmu-miR-362-3p, mmu-miR-369-3p, mmu-miR-374b-5p, mmu-miR-377-3p, mmu-miR-3961, mmu-miR-3969, mmu-miR-3971, mmu-miR-411-5p, mmu-miR-425-5p, mmu-miR-431-5p, mmu-miR-463-3p, mmu-miR-466a-5p, mmu-miR-466b-3p, mmu-miR-466c-3p, mmu-miR-466e-5p, mmu-miR-466f-3p, mmu-miR-466i-3p, mmu-miR-466l-3p, mmu-miR-466m-3p, mmu-miR-466o-3p,
mmu-miR-466p-3p, mmu-miR-466p-5p, mmu-miR-466q, mmu-miR-467f, mmu-miR-488-3p, mmu-miR-511-3p, mmu-miR-5110, mmu-miR-5114, mmu-miR-5124a, mmu-miR-5133, mmu-miR-540-5p, mmu-miR-541-5p, mmu-miR-546, mmu-miR-568, mmu-miR-582-5p, mmu-miR-664-3p, mmu-miR-669c-3p, mmu-miR-669e-5p, mmu-miR-673-5p, mmu-miR-674-5p, mmu-miR-6902-3p, mmu-miR-6908-3p, mmu-miR-692, mmu-miR-694, mmu-miR-703,
mmu-miR-706, mmu-miR-764-3p, mmu-miR-7a-5p, mmu-miR-7b-5p, mmu-miR-9-5p, mmu-miR-96-5p
